Organism: Homo sapiens
Source: CellMarker 2.0
Tissue: Embryonic heart
Condition: normal

Marker genes (1):
- SOX9 (SRY-box transcription factor 9): review (PMID 34272501)

Cell type: Valvular cell, Embryonic heart
Papers: Genomic frontiers in congenital heart disease. Nature reviews. Cardiology 2021 (PMID 34272501)
